Organism: Danio rerio
Source: FishEnrichr library Phenotype GeneRIF Predicted zscore
Set type: genes predicted for the term from their co-expression with genes already linked to it

Genes (101):
- elavl1a (ELAV like RNA binding protein 1a)
- noto (notochord homeobox)
- pwp2h (PWP2 small subunit processome component)
- plxnb2a.1 (plexin b2a, tandem duplicate 1)
- sae1 (SUMO1 activating enzyme subunit 1)
- ryk (receptor like tyrosine kinase)
- wnt8a (wingless-type MMTV integration site family, member 8a)
- rarab (retinoic acid receptor, alpha b)
- bms1 (BMS1 ribosome biogenesis factor)
- etv4 (ETS variant transcription factor 4)
- rrm2 (ribonucleotide reductase M2 polypeptide)
- sulf1 (sulfatase 1)
- tbx16 (T-box transcription factor 16)
- dvl2 (dishevelled segment polarity protein 2)
- pou5f3 (POU domain, class 5, transcription factor 3)
- smo (smoothened, frizzled class receptor)
- cxadr (CXADR cell adhesion molecule)
- stm (starmaker)
- grhl3 (grainyhead like transcription factor 3)
- mych (myelocytomatosis oncogene homolog)
- ncapd2 (non-SMC condensin I complex, subunit D2)
- epb41l5 (erythrocyte membrane protein band 4.1 like 5)
- ddx39ab (DExD-box helicase 39Ab)
- dock1 (dedicator of cytokinesis 1)
- apela (apelin receptor early endogenous ligand)
- fgf3 (fibroblast growth factor 3)
- rad21a (RAD21 cohesin complex component a)
- hcfc1a (host cell factor C1a)
- arf1 (ARF GTPase 1)
- ism1 (isthmin 1)
- gpc4 (glypican 4)
- sox19b (SRY-box transcription factor 19b)
- slc43a1a (solute carrier family 43 member 1a)
- snai1a (snail family zinc finger 1a)
- chd7 (chromodomain helicase DNA binding protein 7)
- ssrp1a (structure specific recognition protein 1a)
- ddx27 (DEAD-box helicase 27)
- yap1 (Yes1 associated transcriptional regulator)
- smarca4a (SWI/SNF related BAF chromatin remodeling complex subunit ATPase 4a)
- sall4 (spalt-like transcription factor 4)
- cdc6 (cell division cycle 6 homolog (S. cerevisiae))
- nanog (nanog homeobox)
- uhrf1 (ubiquitin-like with PHD and ring finger domains 1)
- itga5 (integrin subunit alpha 5)
- irag2 (inositol 1,4,5-triphosphate receptor associated 2)
- id1 (inhibitor of DNA binding 1, HLH protein)
- znf574 (zinc finger protein 574)
- ncaph (non-SMC condensin I complex, subunit H)
- ctcf (CCCTC-binding factor (zinc finger protein))
- st14a (ST14 transmembrane serine protease matriptase a)
- ttk (ttk protein kinase)
- cdt1 (chromatin licensing and DNA replication factor 1)
- rac1a (Rac family small GTPase 1a)
- esco2 (establishment of sister chromatid cohesion N-acetyltransferase 2)
- sox11b (SRY-box transcription factor 11b)
- pak4 (p21 protein (Cdc42/Rac)-activated kinase 4)
- epcam (epithelial cell adhesion molecule)
- foxa3 (forkhead box A3)
- dtl (denticleless E3 ubiquitin protein ligase adapter)
- sass6 (SAS-6 centriolar assembly protein)
- tbxta (T-box transcription factor Ta)
- tdgf1 (teratocarcinoma-derived growth factor 1)
- acvr1l (activin A receptor, type 1 like)
- tnpo2a (transportin 2a)
- rbmx (RNA binding motif protein X-linked)
- dld (deltaD)
- nusap1 (nucleolar and spindle associated protein 1)
- hdac1 (histone deacetylase 1)
- amotl2a (angiomotin like 2a)
- ezh2 (enhancer of zeste 2 polycomb repressive complex 2 subunit)
- ajuba (ajuba LIM protein)
- ccnd1 (cyclin D1)
- pard6gb (par-6 family cell polarity regulator gamma b)
- metap2b (methionyl aminopeptidase 2b)
- lfng (LFNG O-fucosylpeptide 3-beta-N-acetylglucosaminyltransferase)
- foxi1 (forkhead box i1)
- ctnna1 (catenin alpha 1)
- cdh1 (cadherin 1, type 1, E-cadherin (epithelial))
- fbl (fibrillarin rRNA 2'-O-methyltransferase)
- rbpja (recombination signal binding protein for immunoglobulin kappa J region a)
- smad5 (SMAD family member 5)
- has2 (hyaluronan synthase 2)
- gspt1l (G1 to S phase transition 1, like)
- gsc (goosecoid)
- ruvbl2 (RuvB-like AAA ATPase 2)
- aspm (assembly factor for spindle microtubules)
- nucleolin (nucleolin multifunctional protein)
- vangl2 (VANGL planar cell polarity protein 2)
- akap12b (A-kinase anchoring protein 12b)
- snu13b (SNU13 homolog, small nuclear ribonucleoprotein b (U4/U6.U5))
- cdc25b (cell division cycle 25B)
- lft1 (lefty1)
- kif11 (kinesin family member 11)
- tjp3 (tight junction protein 3)
- ror2 (receptor tyrosine kinase-like orphan receptor 2)
- tmprss4a (transmembrane serine protease 4a)
- cyp26a1 (cytochrome P450 family 26 subfamily A member 1)
- fgfr1a (fibroblast growth factor receptor 1a)
- fzd7b (frizzled class receptor 7b)
- alcamb (activated leukocyte cell adhesion molecule b)
- racgap1 (Rac GTPase activating protein 1)

Gene set: taste bud development
